Organism: Bos taurus
Source: Gene Ontology annotations
Aspect: biological process
Evidence codes: IEA electronic annotation

Genes annotated directly: involved in, IEA (5):
TUT4, PAPOLG, PAPOLA, TUT7, PAPOLB

Further genes annotated to more specific terms (70):
LOC112441581, PAF1, E1BAB2, PTCD1, ELAC1, REXO5, HSD17B10, TUT1, LOC112445820, CPSF6, WDR33, RPRD1A, INTS14, EXOSC5, SYMPK, INTS9, EXOSC8, CSTF2T, CDC73, CPSF7, CLP1, TRNT1, TOE1, LOC112441582, EXOSC9,
EXOSC3, CSTF1, INTS11, RPRD1B, EXOSC10, PARN, ERI2, INTS6L, INTS8, CNPY4, ANGEL2, EXOSC2, PNPT1, TRMT10C, RPS21, FBL, LSM11, INTS6, MTPAP, SUPV3L1, INTS1, CPSF3, TENT2, ELAC2, PCF11,
CSTF3, ERI3, EXOSC4, A0A3Q1LZ14, PNLDC1, REXO1, INTS7, NUDT21, CSTF2, LEO1, F1MUM6, CPSF4, CPSF2, SSU72, INTS12, ANGEL1, LARP7, USB1, SLBP, ZCCHC8

GO term: RNA 3'-end processing
Any process involved in forming the mature 3' end of an RNA molecule.
Identifier: GO:0031123
Synonyms: RNA 3' end processing
Parent terms: is a RNA processing
Child terms with annotated genes: mitochondrial RNA 3'-end processing (9); mRNA 3'-end processing (34); rRNA 3'-end processing (12); sno(s)RNA 3'-end processing (7); snRNA 3'-end processing (18); tRNA 3'-end processing (6); regulatory ncRNA 3'-end processing (2); co-transcriptional RNA 3'-end processing, cleavage and polyadenylation pathway (11)
